# IKBKB

Organism: Homo sapiens
Source: Harmonizome dataset PhosphoSitePlus Substrates of Kinases
Set type: kinase
Association: substrate-kinase associations from low-throughput or high-throughput phosphoproteomics data
Measurement: association by data aggregation

inhibitor of kappa light polypeptide gene enhancer in B-cells, kinase beta. The protein encoded by this gene phosphorylates the inhibitor in the inhibitor/NF-kappa-B complex, causing dissociation of the inhibitor and activation of NF-kappa-B. The encoded protein itself is found in a complex of proteins. Several transcript variants, some protein-coding and some not, have been found for this gene. [provided by RefSeq, Sep 2011] (NCBI Entrez Gene Database, 3551)

Genes (26):
- BBC3 (BCL2 binding component 3)
- BCL10 (BCL10 immune signaling adaptor)
- CDKN2A (cyclin dependent kinase inhibitor 2A)
- CYLD (CYLD lysine 63 deubiquitinase)
- DOK1 (docking protein 1)
- FOS (Fos proto-oncogene, AP-1 transcription factor subunit)
- FOXO3 (forkhead box O3)
- IKBKB (inhibitor of nuclear factor kappa B kinase subunit beta)
- IKBKG (inhibitor of nuclear factor kappa B kinase regulatory subunit gamma)
- IRF3 (interferon regulatory factor 3)
- IRF5 (interferon regulatory factor 5)
- IRS1 (insulin receptor substrate 1)
- MAP3K8 (mitogen-activated protein kinase kinase kinase 8)
- NFKB1 (nuclear factor kappa B subunit 1)
- NFKBIA (NFKB inhibitor alpha)
- OPTN (optineurin)
- RAPGEF2 (Rap guanine nucleotide exchange factor 2)
- REL (REL proto-oncogene, NF-kB subunit)
- RELA (RELA proto-oncogene, NF-kB subunit)
- RELB (RELB proto-oncogene, NF-kB subunit)
- RPS3 (ribosomal protein S3)
- SNAP23 (synaptosome associated protein 23)
- TNFRSF1A (TNF receptor superfamily member 1A)
- TP63 (tumor protein p63)
- TSC1 (TSC complex subunit 1)
- ZC3H12A (zinc finger CCCH-type containing 12A)

Link: http://www.ncbi.nlm.nih.gov/gene/3551
